# negative regulation of endopeptidase activity

Organism: Homo sapiens
Source: Gene Ontology annotations
Aspect: biological process
Evidence codes: IDA direct assay; IMP mutant phenotype; ISS sequence or structural similarity

Any process that decreases the frequency, rate or extent of endopeptidase activity, the endohydrolysis of peptide bonds within proteins.

Genes annotated directly (7):
- CRB2 (crumbs cell polarity complex component 2): involved in, IMP (has input PSEN1; has input NCSTN; has input PSENEN; has input APH1B) PMID:20299451
- FETUB (fetuin B): involved in, ISS
- SERPINB1 (serpin family B member 1): involved in, IDA PMID:30692621
- SERPINB13 (serpin family B member 13): involved in, IDA (has input CTSK; has input CTSL; has output CTSG) PMID:12504904
- SERPINB8 (serpin family B member 8): involved in, IDA PMID:8530382
- SPOCK3 (SPARC (osteonectin), cwcv and kazal like domains proteoglycan 3): involved in, IDA PMID:11751414
- TIMP1 (TIMP metallopeptidase inhibitor 1): involved in, IDA PMID:3903517

Further genes annotated to more specific terms (1):
CR1

Identifier: GO:0010951
Parent terms: is a negative regulation of peptidase activity; is a regulation of endopeptidase activity
Child terms with annotated genes: negative regulation of serine-type endopeptidase activity (1)
